sulfide oxidation
Homo sapiens, Gene Ontology annotations

The chemical reactions and pathways resulting in the conversion of sufide to sulfite or sulfate.

Identifier: GO:0019418
Synonyms: hydrogen sulfide catabolic process; sulphide oxidation
Parent terms: is a sulfur compound metabolic process
Aspect: biological process
Evidence codes: IDA direct assay; TAS traceable author statement

Genes annotated directly (4):
- ETHE1 (ETHE1 persulfide dioxygenase): involved in, IDA PMID:23144459
- TSTD1 (thiosulfate sulfurtransferase like domain containing 1): involved in, TAS
- SLC25A10 (solute carrier family 25 member 10): involved in, TAS
- SQOR (sulfide quinone oxidoreductase): involved in, IDA PMID:22852582
